Gene set: NR3C2 34362910 ChIP-Seq WistarRat Hippocampus
Species: Homo sapiens
Database: Enrichr library ChEA 2022
Study: PMID:34362910
Set type: target genes near binding peaks of a transcription factor in ChIP experiments
Resource: https://maayanlab.cloud/chea3/

Genes (1496):
EPC2 MAPKBP1 UBA7 ING2 GPD1 PHKB ITSN2 SEMA3A CEP290 ID1 HHIPL1 SMARCE1 AK9 RPF2 TMEM181 JUN PDHX SLC4A4 OLIG3 CCDC30 FXR2 ACCS TMEM17 LPIN1 MAP2
TTLL8 CLMP SHANK2 CYTH1 DNAJC7 ATF1 CDR2L RNF10 NOL4 NFASC CIART KIF6 EPHB2 COL4A4 CLCN6 DOCK2 CST7 PCSK6 SMAD7 TMEM260 CBFA2T3 DPY19L2 SIK3 TENM2 IL2RA
COL25A1 ZWILCH SLC27A1 KCNK2 SHISA6 CLEC11A LETM1 RPL32 MCF2L OTUB1 EXOSC7 ETNPPL PRKAG1 ROBO1 AGPAT4 TTLL6 VLDLR PCED1B DCLK2 PRDM4 ACTN2 TRPM3 ZC3H7B RNPS1 MAP1A
PNMA1 CCDC74A KLHL3 PNKD GLB1L2 CTU2 DNM3 GPN3 CACNA1G XXYLT1 XPR1 SGK1 GYPC PIK3R4 ELMOD2 ZC3H3 ANKRD54 SMOX ARHGEF3 CNTN2 MEIG1 MSRA PPP1R42 TM4SF4 KCNQ2
TSGA10 ARHGAP15 REM2 ARNT2 AP2S1 NT5C2 DISC1 SCN8A MAP9 MYG1 MAN2A1 NEK2 BTBD17 HGD OBSCN SORCS1 SOAT1 PDZD8 TMEM59L EIF5 GALNT1 C4A LEKR1 WNK2 DUSP18
TPM3 SULT2A1 MAP7 MTR ZCCHC24 ELMO2 SEC61A2 ADCYAP1R1 CCNY MTOR NAT14 SYT5 BCAR1 USP30 SLC25A13 ICA1 FBXO36 RABGAP1L DCUN1D4 PTPN3 GALNT16 KLHL27 HMGN2 IP6K2 MICAL1
NRP2 EIF3F ERGIC1 COL22A1 FBN1 PDE4D GNPTAB MXD4 PCDH1 THRA MTDH TRIM39 SLC25A17 PPP1R21 DEAF1 TUSC3 SPEG MYL12A GPHRB ASAP2 DIAPH1 ODF2 ITPKB DHX32 ADGRB2
MAP4 EIF4A2 ZFR2 PHTF1 PAQR8 DRC8 KALRN FTO SP2 DUSP3 RALGAPA2 STOML2 ADSL PPP5C RBPJ IFT57 SLC25A4 RPS6KC1 DNM1 MADD SORT1 MLXIP VPS13D LCP1 MAN1C1
CCR7 ANKRD44 LEMD1 DCDC2 APBA2 CDK19 AGTRAP MOGAT3 KLF2 LRIG2 APLP1 DYNLL1 BRINP1 GOT1 NCALD THSD7B RPF1 BTRC PAMR1 SH3GL3 FBXO3 VGLL3 RFX2 NAPA RNF121
SYT14 TMEM167B CACNG6 MMP17 DNAJC1 GARNL3 VDR OXNAD1 OPRD1 CCDC7 SDK1 DDX41 GABRB1 FZR1 ATOH8 MYO5B GABRG1 ARFGEF3 NDRG2 GABBR2 CCDC106 PLEKHA7 EFCAB5 UPP2 UBASH3A
EIF2B2 INCA1 PGBD5 IQCH GSG1 WFDC3 CYB561D1 MED9 EVC2 MSI2 LDLRAD3 BCL11B DCST1 SNAP25 FHL1 MEGF10 CHMP1A FBXO34 TAF1B LRRC56 ARHGAP10 IFT56 DYRK1B AJAP1 LIMS2
COL4A1 SLC2A13 KIF1C ATF7 WSB2 DIMT1 MCTP1 NTN1 LASP1 RIN3 TNRC18 MSI1 TOM1L2 RPS6KA5 TXNDC12 MMD2 TRIM36 AAGAB TNIK TSEN15 PSMA6 VWA3B ZNF740 ARHGEF10 PAG1
ADAMTS10 HMGCR SPATA7 KCND3 TNS2 ADAM12 ARHGEF28 SPRTN SRGAP3 PIWIL4 NDRG4 WDR45B STK25 STRN4 SDCBP DLGAP1 ATXN10 FBXO31 DPH3 PHTF2 RUNX1T1 XRCC2 BCAT2 STK32A CSPG4
SERINC2 SOX5 SH3BP5 HPS4 MPRIP REPS1 PTPRN2 RHBDD2 GADD45G LRRC7 FAM204A GPT2 SYT16 PCMT1 TPRG1 ABL2 AGAP2 PPTC7 MAFA SLC5A4 CACNA1E LZTFL1 FGF2 DNAJC27 KLHL32
EYA3 ATP8B1 ADAM23 IL21R CSRNP3 AVEN CELF2 E2F8 SFSWAP JOSD2 FAT3 RIMS1 MAS1 MEGF9 RIMBP2 FAM229B NSMCE1 SIPA1L1 PDE5A SULT4A1 NT5C1A NFAM1 ORAI2 CCDC82 ASPHD2
GORASP1 DNAAF1 RPS14 RPN1 MKS1 USP45 PTPRR IL6R SERINC3 KCNG2 CFAP184 ITGBL1 KLF15 ZMYND8 EID2 NEURL1 WSCD2 PIGP COL2A1 NPLOC4 CCDC39 QTRT1 PLA2G6 SULT1A1 TGM2
DUSP6 CCDC167 TMOD1 ARAP2 NKAIN3 FBXW2 AGK SMARCD1 GEMIN8 PYGM ENGASE CD8B ANO3 OXSR1 SETD2 XRCC4 TTC28 SHOC2 HACD3 CTXN1 RUNDC1 CCAR2 LDLRAD4 SPATA2 KLF9
CCDC157 FRYL UBXN6 MNT AGBL3 TMCC1 MAPT ADD2 ARPC5L NFRKB DPF3 DNAJA1 CMTM3 MGST2 ELK4 NAA20 SHROOM2 LSS IRAK1BP1 NSMCE2 PPM1E PALM SPRED1 PARD3 HEXB
LSM11 ATP2A2 EXD1 CBX5 PRKAG2 PTPN11 RNF139 COPB2 GPR107 TTC7B RNF157 INTU ST7 CORO2B ADCK1 TBC1D5 ZBTB8A NEGR1 KIF26B RPTOR MINK1 TM9SF4 BCL2L11 FBXL19 CCDC134
KLHL5 GNE SLC28A3 LIN28B NOTCH4 MOB3B FBXW9 LONP2 EREG TCF4 KLHL26 LRRC49 PIK3C2G FRRS1 RAP2A HBS1L CALY BCAT1 PKD1 NYAP2 FASN NAP1L1 PRKCB PRODH SRSF7
CDH22 KCNK13 ADRA2C ROR2 PPP1R16B TCTN1 KCNJ4 HTR4 DGKI TNS1 NDUFS3 ATP1A2 CPLX2 KSR2 PPP2R2C MAP3K6 TBC1D19 NAV1 SARAF FAM107A TMBIM1 SDF2 CCDC126 ERI3 CAMK2B
UGP2 BBS9 TBC1D32 COG7 CPEB3 RBFOX2 SLC35H1 GFOD1 TTC17 YWHAQ MZF1 SPCS2 CABIN1 YWHAZ DRC1 PLCL1 ATG4B TUBE1 SLC7A11 DDX60 TMEM106B MTCL2 RGCC MFSD6L SENP2
CORO1C ADNP TSNAXIP1 SKI CHD4 FOXO6 CLMN PKIG ADGRF5 ATP1A3 GLOD4 PRDM2 MTX1 ADK MMP24 UBE4B TRPC4 EPS8L1 ROR1 SMARCA2 SLC7A1 LTBP4 ATP10A MEI1 SV2C
GBA3 GLIS3 GTF2F1 TRIO ARMC2 DNAH8 BTBD9 KIF18A NEDD4L GABRA2 ADGRG1 PDS5B ST3GAL5 IFRD1 GRIN2A KLHL2 LRSAM1 CFAP61 COL1A1 FREM2 SMCP ATP2C2 ENPP6 KHDRBS3 KCNQ1
PPP3R1 SYT1 CMTR1 FSHR KRT32 RGS3 MAP1LC3B WDR4 RBM43 RYR2 RHBDL3 NCOR2 AGPAT1 PRKAR2B ENO4 DPCD DLEC1 SLC25A24 ADAP1 SDE2 YWHAE TAF6 PLEKHM2 SREK1 FCGBP
SEL1L3 H6PD MKNK2 TMEM67 STK11IP SDK2 KBTBD4 LYRM4 CDC37 FGGY NMT1 TEAD1 C1QTNF1 SYNM NPFFR2 MYBPC1 SEZ6 REXO2 TNR TMPRSS6 RGL1 GLS DEPTOR CFAP20 LRRC73
STOX2 SHANK1 RARA BUB1 RCC2 VIPR1 RAB11FIP2 DST MRPS5 BCL2L1 RP2 ATP6V0E1 PYROXD1 LRP4 TTLL5 PUM1 CADPS DCPS CD81 DHRS7B POFUT2 KATNAL2 GLI2 LIMCH1 CSNK1G2
RAB28 SRPX CCDC51 MAX PLXNA2 ERG PIGK CLASP2 ELAVL2 TSNAX FBXL18 IQCE CCDC92 ABCC5 FRRS1L ZFP36 SNRPF DNAJC6 TIMM13 CIB4 CACNA2D2 FPGT DYNC2LI1 FAT4 CERS6
NMNAT3 SYT17 NRXN2 DNAJC16 SBF2 DAGLA DCLK1 TANC1 CDC40 MCFD2 B3GALT4 KANK1 MAPK8IP1 CCDC141 SYT7 MYCBP EQTN MYCBP2 SMARCA4 MRPS27 VAV3 PDGFD SEMA5A SH3BGRL2 RIN2
NCS1 DLC1 OSTC MAFG GLRA3 RCSD1 DUS1L SUSD1 CCDC181 FEZ2 WDR37 NUCB2 WDR31 AMBRA1 PSMD14 ADD1 RAC1 RIOK2 NEDD9 RRP1 DOCK8 KIF17 PPM1H PRMT5 BAK1
FBXL17 LSM6 PITPNM1 TRDMT1 FAT2 VAV2 PIK3R2 PARS2 KLHL35 DIP2C EYA1 CEP89 KCNAB2 DRD3 SLC25A3 TRIM41 FGD6 DNAAF5 CPD KIF3A MYBPH CNNM1 UBE2D1 PROSER1 SMARCB1
E4F1 ATP2C1 TMEM237 MYO1D AFF1 CPEB1 RFX3 SLC25A14 NRXN1 SMURF1 TRIM17 TDRD5 MYO18B FAM216A PTPRK CFDP1 SLC26A4 EIF4A3 GALNTL6 ATXN1 KIF3C TECTB VPS54 PDSS2 BAD
HNRNPA0 GYG1 KRABD3 DNAL1 NPR3 SYN3 CDCA7 WDR13 CBFA2T2 PARVB RFC5 AXIN2 SLC24A4 GNG7 NUDT9 MTG2 ALOXE3 WIPF3 KCNH8 RTN3 SPTB TOP1MT SULT2B1 GGACT UCK2
DNTTIP1 OTUD3 EFR3B JARID2 SLC22A3 BDNF SYBU LIMD2 WDR25 IFT122 NOC4L ARHGEF37 PDE12 DGKB P2RX1 ALG8 HDHD2 SIAE FAM161A ARPP21 RNF40 RNF126 MDN1 NTRK3 TRIP4
SHPRH MT2A SCN3B RNF187 DPY19L1 MYO9B PRKCG SPARC CPVL SIPA1L3 CPE MSMO1 IGFBP7 SEC14L1 MAP1B SH2D6 RAB31 GJB6 MEF2D MAP2K5 DNAJC10 FAM120B YEATS2 ENKUR GRM1
AHCYL1 SPDL1 PTPRF TPRN MYPOP LRRC46 RAPGEF2 GDF1 SPCS1 BRK1 THUMPD2 BRAF SLC2A9 ARRDC4 CTNNBL1 NUP153 MERTK AKT2 DNAJB5 PRKAR1A PTPRO OXR1 CCDC148 RBL1 ARHGEF7
RHPN1 INTS2 CRY1 TMC2 FBXO28 EMC1 TMX4 PACS2 PTPN13 PER3 CDKN1A SLC1A5 DNAH2 DMWD ARL6 LRCH4 CHST1 PRKCH CPNE6 SLC44A3 R3HCC1L RCAN2 PLXNC1 PLIN4 STX2
SSBP4 ST6GALNAC3 CDH17 ABCC8 SLCO2A1 TMPO RANBP10 ATP8A2 STX7 NHLRC2 UBE2O EDC3 PRNP LMBRD1 PPIL4 LRGUK CELF3 PDE4A ARSB GRIA1 PPM1G PLA2G4A MICAL2 KRT26 ASAP1
ALS2 NAA40 ANKRD13D RBM20 AFAP1L1 NAMPT CNPY3 MAP3K5 XRCC1 RNF32 CYTH3 ITGA4 STX18 SSBP3 PKD1L3 BBS5 PIN4 TESC DPF1 AKAP7 SHISA7 SYN2 MBLAC2 DRC2 DRC9
CDON SYNPO DYNC2H1 LAMP5 POLR3F CAMTA1 SMC5 ANKS6 TTC21A SULF2 KCNIP1 ADARB1 FSIP1 TTC23 ADGRV1 BDP1 DFFB SERPINF2 TNXB TRIT1 KLHL29 LAMA2 ZFAND3 MAPKAPK5 EVA1C
TPGS1 DOCK9 URGCP SLC7A14 UBE2QL1 RIIAD1 FMNL1 CERKL TMEM216 USP35 NT5E TIMP3 AUNIP PCM1 ARHGAP39 LMOD1 ACAP2 PIK3C2A RBKS TMEM132D HSPBP1 CORO7 OLFM2 CAMK1D PTCHD4
SV2B ARHGAP31 HNRNPL FBXW11 MYRIP WDR90 DAD1 NR1D1 IPPK PCDH12 SFXN1 MRPL10 DYNLRB2 KIF3B POLK STK10 RNF150 FHAD1 ANK3 GGNBP2 ADGRG2 LPP SH3RF1 WDR82 CCNO
SPATA6 ITGA11 LRRIQ3 UBN2 DIXDC1 ARFIP1 RNF166 WDFY3 TPRG1L SLC12A8 MAD1L1 FAM53A TTLL13 PRKAA1 ZHX2 CDK6 DEPDC1B CAPZB ARID5B CCDC13 POFUT1 ROBO2 ARPC5 CDH8 ZBTB20
CCDC88C PTPRH ANXA11 DISP2 ATP1B1 DBNDD2 DOK7 SDCCAG8 SDCBP2 TGFBR3 CDS2 DNAJB6 RPL27 AXL GMDS SNRPD2 JAZF1 BCL11A ANKS1B PM20D2 USP2 FANK1 AFF3 RPRML TRHDE
WDFY2 ZBTB16 ZSWIM3 ANKLE2 ZC2HC1C PTPRA JUND CEP41 NRAS SPICE1 ABHD2 HIF3A CCDC85A SNX29 DSCAM GLG1 JAM3 GSE1 BLZF1 WWC2 RTN4RL1 SUSD4 CCM2L FZD4 PLXDC2
TMEM52 SCG5 AZIN2 ANKFY1 KIF23 FOXP1 CLIC5 DNAAF19 PPP1R12C SPATA33 TRAK1 MED26 ARHGAP22 POLD3 SUDS3 NCOA5 GFRA1 CSMD1 RXRA TMEM175 USP54 CHURC1 PMM1 ADGRL3 KDM4A
SLIT1 IGSF11 LRIF1 BRPF3 GRIA2 SF3A1 CRTC1 CCDC33 SOX6 POP5 SLC9A9 PRKCA RFX1 KCNMA1 MIDN CEP95 FKBP1A DNAJC25 ERLEC1 NCDN L3MBTL3 HIP1 COTL1 VPS13C CEP104
SMG1 PTK2B DYM GABRB3 MTMR6 CFAP52 LENG8 CNIH2 PRDM11 FAM168A KPNB1 FNTB ASPA DAB1 CASD1 OPTC ADAMTS3 IL4 MARK4 ARL4A CEP162 NYX DAGLB FKBPL DDC
ITGAE LUZP1 REEP2 NELL1 ZFAT HCLS1 DDX5 CAPN9 CDK2AP2 ZXDC MAP10 RLF CFLAR SLC24A2 ACLY MTMR12 GAR1 PACRGL COG5 SLC39A10 PLEKHG5 BTD NELL2 IQGAP2 ARHGAP44
HTRA1 FER USP36 HNRNPU ARRB1 ERC2 DDX51 DOK6 ARID4A PLD3 CIMAP1C CHST9 PARD3B APTX FOXN4 SEZ6L LMCD1 NPHP1 TMEM107 SLC17A7 CCDC34 FOXK2 TSPAN5 ANKS1A C2CD4A
NFKBIA MIB2 R3HCC1 NCKAP5 MPHOSPH9 DCP1B OSCP1 CD99L2 ANAPC5 ZDHHC14 TUBGCP3 VWA5B2 PSTPIP2 COL16A1 KAT6A STIM1 ELMO1 CEP112 NR2F2 MAST3 SLC15A2 SLC6A19 TBC1D10A SNX9 LRP5
ANKRD33B NOTCH2 PER1 UNC5B DENND6A PPARG DIAPH3 CASKIN1 SMARCD2 SNTA1 ACOX3 SPIRE1 MAFK CAMK2A ADAMTS9 HYDIN GPR161 LAMB2 GAS7 AMPD3 SPIDR DRC4 ATP6V0A2 PLGRKT SSU72
MAPKAP1 PHYHD1 FKBP5 MTCL3 GRIN2B PDGFB NHSL1 ARRDC2 SEC31B TTC21B PDZD4 CRNKL1 USP6NL LRRTM3 NHSL2 DEPDC5 CDK18 BRWD1 MTCP1 MUS81 ELK3 LYST KLF13 FBXL4 LSM10
ARPC1A BRD7 THADA PBX4 LONRF1 PITHD1 PTPRD IQSEC1 ABCA5 HSPA12A ST3GAL3 CYP46A1 IGDCC3 RPH3AL MAP6 RBFOX1 CLNK TSPYL2 SLCO5A1 SAMD15 POLR3B MYO6 DNAH9 SPON1 AKAP11
TRIM37 JPH1 MOK TXNDC17 CFAP54 METTL24 NXN PPP3CA FAM117B CHKA SAFB SLC8B1 COPS8 ZC3H14 RPS6KA2 FARP1 DMXL2 BSN BCAN MATN2 TMEM117 TTC27 KAT6B RTF1 GHR
AGFG2 YARS2 SAXO2 SLIT3 YEATS4 LEF1 SUCO ENOX1 DGKG GLUL SLC39A11 CSMD2 SMYD2 PTPRU ZDHHC20 HSPA14 ITPR1 DSTN MORN4 ATP9A SLC25A25 MPPED1 DCTD ADAMTS2 DYRK3
LRRC61 SPNS2 OTUD7A FSTL4 OSBP2 MTUS2 B9D2 CHN1 CINP ARRDC1 NAB2 NAV2 PPP2R1A MAGI2 PPP1R16A PER2 PKD2 NAV3 ZSWIM5 IFT43 SIK2 LRRC10B KIRREL3 TMCC3 TNFRSF9
CACFD1 WDFY1 MARK3 PTGES2 MCRS1 PIH1D2 CACNA2D3 AP1M1 IFT54 FOXO3 SMAD3 SEMA3C SLC7A2 RAD51C CLSPN GAD1 KCNJ10 MAP3K4 ERF RHOBTB2 IFT22 PPP1R9B ASIP NQO1 SHISA2
MORN2 EPHA4 DTX3 TMTC3 WWTR1 MYT1L MRAP2 CYFIP1 HSPH1 ARPC4 MIER3 EFCAB10 RAB36 PPIL6 DOCK4 SLC38A9 MFSD2A PRR3 ABLIM3 GCC2 SMAP1 HNF1A CHRNA7 CCSAP SUPV3L1
PTPN1 GNAL AKIRIN1 P4HA2 NELFE USH2A ST7L ADGRB3 TTC3 HPCA SUPT6H LGI3 XYLT1 TMC3 TMEM138 PTPRJ XPO6 DOCK10 EXTL2 PSMB7 NMNAT2
